Disease: GM1 gangliosidosis type 1
Species: Rattus norvegicus
Database: Alliance of Genome Resources disease annotations
Description: A GM1 gangliosidosis that is characterized by rapid psychomotor deterioration beginning within 6 months of birth, generalized central nervous system involvement, hepatosplenomegaly, facial dysmorphism, macular cherry-red spots, skeletal dysplasia, and early death.
Identifier: DOID:0080502
Synonyms: generalized GM1 gangliosidosis, infantile form; generalized GM1 gangliosidosis, type 1; generalized GM1 gangliosidosis, type I; GM1G1; GM1-gangliosidoses type I; GM1-gangliosidosis type I
Parent terms: is a heart disease; is a GM1 gangliosidosis
Evidence codes: IEA electronic annotation

Associated genes (1):
- Glb1 (galactosidase, beta 1): implicated via orthology, IEA based on GLB1 (Hsa)
